H3K56ac_IMR90 (part 1 of 2)
Homo sapiens, Harmonizome dataset Roadmap Epigenomics Histone Modification Site Profiles

Set type: histone modification site profile
Association: gene-histone modification site profile associations by modification of histone near gene in cell or tissue
Measurement: histone DNA-binding by ChIP-seq

Genes (3242):
HCCS, C1orf53, MLLT10, PRRC2C, C5orf24, WBP4, MAPKBP1, GALNT6, SF3B3, APOM, ATP5MF-PTCD1, YTHDC2, DPP3, NR2F1, PRH1-PRR4, NDUFA12, CCND1, SERPINB8, ALG2, LRP6, MOSMO, UGDH, CCDC9B, TTC7A, LINC00339,
ADAM17, COL8A1, PPP4R3B, UBE2G2, GBP1, ENO2, UTP20, NT5C3A, ZNF777, GOLGA2, ZNF83, CEP44, PAPOLA, TAF6L, ARL6, PCM1, NUP35, EIF2B2, CEP126, MDH1B, RAD18, VWA8, RIOK1, TIGAR, SCAMP3,
PELP1, SLC35D1, TAF6, ZNF254, PSAT1, FAABTP, PLK4, NUDT1, SIK2, TAF13, RBX1, PPP4R3A, OSER1, MCRS1, LCA5, CCT8, RAB31, PRPF38A, GGT5, H2BP1, PTPN4, TTI2, LSMEM1, ANAPC1, CDK5RAP1,
SNORD28, BICC1, TMED10, RCOR1, ANKRD31, UBB, SNRNP200, MLEC, PIKFYVE, ANTXR1, METTL1, CLP1, ATF5, TMEM168, MTNAP1, ALG8, DTL, NKIRAS2, R3HDM4, NAA50, B3GALT2, DUSP10, NUPR1, LOH12CR2, OGFOD1,
NDUFAF4, ZSWIM7, PUF60, PRKAB2, ZFPL1, MED24, NFAT5, LOC100507217, MFSD11, NDUFB11, RBBP4, PDGFD, GTF3C3, PKIB, BAK1, SETD2, CWF19L2, CEP76, DYNC1LI2, ETV5, TRPC6, MFAP4, USP8, GPR19, DHFR,
SCNM1, RAB28, C17orf58, SUGT1P3, DZIP1L, LOXL3, COL6A4P1, CMC2, CPSF2, UBL7, CMSS1, KCTD3, APBB3, MTCH1, GART, TUBGCP4, DERL2, FPGS, VDAC2, LARP7, DRG1, C3orf38, TRAPPC8, SEC61B, HSPBAP1,
PHLDB1, C2orf69, DYRK3, TBL1XR1, RPPH1, EFCAB7, ATAD5, SIKE1, IFI16, RUFY2, NMNAT1, KRT80, TSNAX-DISC1, SKIDA1, STAM2, TCF3, UBA6, NOL7, OBI1, CAPZA1, DNAJA1, WDR26, LMNTD1, NCOR1, NCEH1,
KIF14, ERH, SNORD49A, EMC1, RNU6ATAC, TADA3, C1orf56, CEBPZ, BCL2A1, ABCF2, SLC9A6, ABCD3, PIGK, BUD13, CA13, CLCN3, SKP2, PABIR1, MRPL37, RAC1, NUP85, PTK2B, PIGO, LOC644656, SLC38A12,
MAPK1IP1L, ELP1, LYSMD1, BDNF-AS, BRAF, NDE1, ZSCAN23, ANKRD12, CCNG1, LOC81691, DGUOK, NKAPD1, CAGE1, PIAS1, GAK, IFI27L2, SPTSSA, ASXL2, H3C7, IFIT1, HP1BP3, SRP68, USP49, TCF25, CPAP,
CISD2, ARL5B, MIR423, KRTAP4-7, PCK2, DDX20, MED28, MCEE, SNUPN, PIK3C3, ERLEC1, STAG1, AK5, JAK2, DIS3, UBA2, BMS1P4, ZNF646, RC3H2, TPI1P2, WDR73, PSMG3, GTPBP10, DPP8, ZNF789,
ASTE1, PRMT9, RETSAT, RASSF3, IFT57, GSTCD, ZDHHC18, PHTF1, RGS5, VPS26C, KDM5A, POLR3C, DCAF5, CDC42SE2, SYMPK, RBM27, EIF3G, GMCL1, H6PD, TARBP2, CCN1, WDR5B, TMEM17, RFC4, PPCDC,
ZMAT3, ZNF793, EMC4, HNRNPC, GARRE1, METTL6, MTHFD2, NOL10, NIP7, SRPRA, SPPL2A, DNAJC15, JPX, CSPP1, EIF2AK3, ERLIN2, ZDHHC3, FLNB, MIS18BP1, ZNF800, IKZF2, REEP3, FAM222B, TADA2A, THUMPD3,
AFG1L, N4BP2, COX7B, AP3S2, TEFM, PRPF40A, RBM10, CNPY2, GPCPD1, AAR2, DUT, HMGCR, PNO1, NFATC4, POLK, MESD, TMEM42, HDDC2, MCFD2, SERINC5, TJAP1, RECQL5, RBMS3, ABI2, C5orf22,
MIR3655, AKAP7, TRABD2A, SDHD, CEP152, RBM43, CEP290, MYO9A, DNM1L, HSPH1, HPS4, FTO, GEMIN2, PWP1, HSF2, RNF139, NCOA7, MAP1A, PARP9, SLC10A7, MALT1, TNC, SERTAD2, RBM4, PRPF31,
FAF2, DDR2, FBXO8, DHRS3, ANKRD13C, LOC728084, CLK2, GPAM, ZSCAN9, MED31, TOX4, TSG101, MANBA, SNORD50A, MIR3175, PGAP3, LDB2, YIPF1, INTS12, OTUD4, ZSCAN30, LOC100506178, ORC6, LOC100289511, DYNLL2,
RPL23A, EXOSC4, NSUN3, PATJ, TOP3A, KBTBD3, MTRF1, MIR4469, XPO6, LOC286238, TMEM68, AAAS, RBM12B-AS1, RNF25, CENPK, SPATA2, FAM135A, HNRNPH2, TCERG1, CEP250, NLRP1, LINC02872, KDM6A, MTRNR2L8, NMI,
CAMKMT, PGAM1, LRRFIP2, BORCS7, COPG1, RPRD2, LOC100287036, CSDC2, HS2ST1, CHAMP1, IGFBP6, DCAF11, KRTAP1-5, KRT8, SNORD50B, FOXM1, PIGF, MIR2110, HSPE1-MOB4, SOCS4, PFN4, RNPC3, PYCR3, CEP41, COMMD3,
APAF1, TBC1D19, OTUD6B, HEXIM1, FCHO2, RFX3, ERP44, PSME2, SPDL1, CARS1, PTPDC1, VAPA, MIB2, ZNF780B, C20orf96, HIBADH, VCF1, EIF3D, ECD, CD109, ZKSCAN2, PSMD5, ODF2L, HSPE1, OGT,
TIMM10, DICER1, SMC3, RUFY1, NUDCD1, ERBB2, TYW5, BPNT2, VPS16, EXOC6B, PSMA6, PEG10, RAB22A, FGGY, ARV1, NOL8, RPS8, SMAGP, SPATA7, SLITRK6, MOCS3, MTG2, PPP1CB, PDCD11, SLC35D2,
FAM229B, ZBTB25, CD4, TBCE, TBC1D23, OR51T1, SNORD45C, ZC3H6, HNRNPL, SMIM19, SELENOT, MRPS11, CMPK1, RALBP1, FOXRED1, MED22, TRPM7, TMEM128, TRIAP1, TARDBP, TRMO, SNORA21, NBAS, CCNI, BROX,
VEZT, ECH1, UQCRB, TGFBR2, SRRM1, SEPTIN7P9, NDUFA7, KLHL22, DAD1, MYBL1, KLHL27, ATP5PF, AKAP9, SPRTN, GALNT5, PSMC5, COPS6, PRORSD1P, EIF4B, PRCC, ANKRD10, TRIM59, COPS8, ANXA11, CC2D2A,
COX10, TRAPPC1, ITCH, MIR632, MIR3926-1, ITGAV, RAB5A, SMARCD1, PROSER1, ATF4, RAB2A, SLC7A2, TMEM138, TMPO, LPXN, SDR39U1, PTDSS1, SGK3, CYP51A1, USP25, PMS1, TMEM14B, ZNF121, LNP1, VPS33B,
DTD2, TRIM32, MAD2L1, SSBP1, SLC30A6, SDHC, PAK1IP1, ZNF335, HNRNPA2B1, H4C3, SLC9A8, LAMB2, HAT1, RNF20, CCT6A2P, NRDC, MIR190A, KIAA1191, SNORD79, CCN2, SLU7, C19orf47, CENPH, TUBB6, CASP3,
SMAP1, H4C15, CWC15, UQCRC2, H2AC15, B9D1, STK38, NSMCE1, RFC2, MED16, ZBTB7B, ACTR10, KLLN, TM9SF1, ST6GALNAC6, STBD1, RPS12, ABITRAM, PEX26, H2AC6, UBQLN4, FOXN3, ZSCAN26, CCDC66, MYOCD,
BORCS5, ELP3, TIMM21, RTN4IP1, TTC39B, GLMN, EMG1, GTF2IRD1, FANCF, PLS1, SUCO, ADD1, MTSS2, ZNF660, PTK7, METTL22, LOC100287944, TOMM34, C12orf57, BBS4, ZBTB41, WDHD1, PTRHD1, SNRNP27, IKBKE,
CCT6A, DDX47, SELENOS, PRSS12, ZCRB1, LAMA2, SNORD16, BTBD10, VIRMA, MGME1, ZSCAN31, TMSB10, MTFR2, GPATCH11, SMIM15, CCDC15, COL4A5, ZC3HC1, LPCAT4, BTF3L4, CENPBD1P, CCDC169-SOHLH2, MOCS2, AHI1, MTHFD2L,
IKBKG, PEX39, GNL2, BMP2K, RNF214, SH3BGRL3, SYF2, ATP6V1D, QNG1, C11ORF48, ZNF593, SERP1, MUTYH, DNAJC19, KLHDC2, SCD, BBOF1, ZPR1, UNC79, RNASEH1, SNORA6, PHF5A, ALG14, ENTPD4, EAF2,
PRKAA1, MEAF6, PEX11G, CXCL8, TKFC, CENPL, COA5, PLOD1, TBC1D8B, ATG9A, SCO1, EIF2D, AP5Z1, MED7, CIAPIN1, RPL7A, MDH1, MTX1, SENP7, MRE11, AP5M1, GRHPR, POLI, DANCR, NME7,
LOC344967, HACD1, GTF2H2C, FAM156A, MRPL17, CHCHD2, NAPEPLD, SBDSP1, WASF2, PPA1, ZNF282, OSGEPL1, MAST2, SENP1, RPF1, NDUFB3, GSS, ZNF266, FUBP1, ZRSR2, NR1D2, TMEM67, ARHGAP11A, ASAH2B, PRPF4,
DNAJC27-AS1, LOC100507462, EMC7, ZNF573, TXNL1, PEX3, RUNDC1, IK, NUP214, SPATS2, UBXN2A, WDR62, BTF3, PRPF3, MBOAT1, RPL23AP82, NXT1, USP34, ANKLE2, WASHC4, RPL21, ASB1, ARHGEF28, TRMT61B, CNKSR3,
RUSF1, XPO5, HSPB6, USP16, KCTD10, CEP162, ANKMY2, SLC5A6, MRPS18A, SNX29, GRB2, FAM8A1, GOSR2, COMMD3-BMI1, RBM39, FTCDNL1, LOC100130992, LOC339593, BCL9, F2RL2, SNORA78, NUP93, AP4B1, TMEM106B, PRMT7,
LNPEP, NIPBL, SECISBP2L, LCOR, STYXL1, BDP1, TNKS2, TVP23B, SNHG20, RUFY3, PSMD1, LARS2, PTGR3, KDM4D, DRAM1, ZFAND2A, ERGIC2, BBS9, MANF, MAGI1, GMPPB, MLH1, DEXI, CUL3, KRTCAP2,
UCHL3, DEPDC5, CCDC89, NDUFA2, TELO2, KIAA1614, MICU3, SGCE, FAM227B, NCBP3, URM1, INMT-MINDY4, NDUFB9, ATG14, THAP7-AS1, MINDY1, TRMT1L, HPS5, GTF3C5, SDF2, MRPL42, MPLKIP, DIMT1, FEN1, EIF2AK2,
TMEM183A, MPHOSPH10, POLR2K, MCM4, SLC39A13, PAM, GLIPR1, TNPO3, ADAR, HERC4, SLC19A2, CTR9, TTC14, PAN2, LOC100289495, PRPSAP2, ATF2, ASB16-AS1, RPF2, STAT6, LNPK, KIF24, APH1B, SETD5, SMIM12,
BIRC2, H3C3, NOP14-AS1, ERCC6L2-AS1, IRAG1-AS1, SH3PXD2B, ARMCX3, VPS26A, SAR1A, TRIM46, MCM3, NOP56, ARPC1A, GPBP1, ATP6V1H, GEMIN6, GLE1, ACIN1, SLC8A1, CUL9, PRKG2, ACYP1, TTC4, SEC23A, METTL13,
OPA1, IMPACT, GTF2H1, HMGB2, KRABD4, C15orf40, MSH3, SYDE2, C9orf43, CDKAL1, RFC5, TGFB1I1, IST1, LOC646626, CUL2, TINF2, NDUFS1, LRCH2, RUVBL2, NPHP3, CKAP2, BTN2A3P, SCYL1, SMG5, SCAF11,
CHD3, ZNF181, DAP, PTBP3, CCNB1IP1, DCBLD1, DKFZP434A062, NPHP3-ACAD11, MIR1181, TRIM56, NR1H3, SPAG9, RAB21, ZNF143, PACRGL, CCDC174, ABHD13, KCTD18, SNORA71D, H2BC4, TMEM183BP, DYNC1LI1, DDIT4, FYRD1, LZTR1,
SUPT4H1, TEX9, KRCC1, MRPL1, ZNF528, ERRFI1, SYNCRIP, OSGEP, TWF1, AGA, TUT7, AUNIP, SRRT, PPP6C, RETREG3, ANKRD17, MARCHF6, EHMT1, GLG1, COPS7B, RPS28, ZNF706, ABHD17C, KHDC4, TPR,
ZNF776, ZSCAN12, TSLIG3A, CTTNBP2NL, HEXA, AP2M1, THAP12, TMEM50B, PMM2, TOP2B, ZKSCAN4, DUS2, DDB1, PPM1G, EDEM2, CTC1, PARPBP, PIGS, LRCH3, DUSP12, SMARCC1, COX7A2, LYSMD3, ZNF846, SPEN-AS1,
RHBDD2, TMEM260, CCNT1, RLIM, MIR18A, POLR1A, RPL39, MTX3, PPIL3, CARMN, GMFB, BTN3A1, PML, GRAMD1A, PFDN1, NDUFS4, COMMD6, RGS2, THG1L, ARPC5L, NPAT, HNRNPA1L2, TRMT11, RNF182, CNOT1,
STX12, MYDGF, WDR27, PA2G4, SGO2, ATAD2B, CDCA3, PCNX2, NDUFAF5, CNOT9, SLC9B1, KIF13A, MED6, LOC654342, METAP2, CCDC167, PRKRIP1, ATE1, PNRC2, VCPKMT, WWTR1, SLX9, FASTKD4, CLTA, ATF6,
COX20, TAF10, KRT10-AS1, TANC1, HNRNPA1, PFN1, ALKBH4, ZNF79, VASP, CHSY1, PPP3R1, ERBIN, FLJ42351, ZC3H12C, ATP6V0E1, GOLGA3, DNAJC28, H2AC19, ZNF271P, TIGD6, TXNDC17, TTI1, RDX, SRP54, LOC100131564,
PPIB, FKBP10, ZNF229, ENTPD5, ZCWPW1, LOC646999, PALM2AKAP2, ATP6V1G1, NUDT2, CSTF2T, RBM18, INVS, KIN, RNF138P1, PHIP, SPTY2D1, BCAS2, LOC283299, NCK1, KDM3B, ACACA, TRAM1, GIN1, LTV1, UNC13B,
CBY1, IMPA1, TUBGCP3, SMCR8, COQ9, SNHG15, H2BC10, ABL1, EIF2B1, CBL, ZNF93, HELQ, POLR1H, ZNHIT1, EAF1, VTI1A, ZNF576, EEF1AKMT2, ZNF397, SLC7A11, CCNF, NCAPD2, NAA25, BOD1L1, RAB2B,
ITGB1, ERMAP, FRA10AC1, SNAPC3, CD47, FDPS, TRIP4, DDX11, FDXACB1, TGS1, STK32B, SLC35F5, ARSK, MIR3184, ANKRD40, CES2, MRPL47, ARPC3, XRN2, CCNL2, NFIL3, SIL1, FN1, EFEMP2, ZNF512,
ADAT1, ASB3, CNOT8, CHURC1-FNTB, MTRF1L, CNIH1, RPS6, RB1CC1, CFDP1, UBLCP1, PRUNE1, COX7C, MYCBP, MED21, ADSL, PANK3, UFL1, COX7A2L, CAPNS1, ZNF18, THADA, MED19, MRM2, AGPAT4, SH3BGRL,
CWC25, STK16, HCFC1, GOLPH3, NME1, ERCC1, RFK, H2BC21, B3GAT3, CCDC38, ALKBH8, PTEN, SLC25A25, COQ4, RPA1, THAP7, PSMB2, CPD, KIAA0753, SAP30, UCK2, TCTA, GTF3C2, METTL2B, DNAJC30,
GNPAT, FAP, YIPF6, TMEM258, SPAG5, BORCS8-MEF2B, HSPA14, NUTF2, ANAPC15, DNAL1, PPWD1, MMUT, RAP2A, ACAD11, CAMLG, TSTD2, TRIP6, ATP8B4, DHX30, DEDD, RBM8A, GLRX, POP1, TMEM222, ZNF221,
XBP1, KTN1, MAPKAPK5, HIKESHI, SEC61A1, RAET1E, CCT6B, MRPL58, TMEM230, FCSK, LINC00619, FLAD1, PLRG1, IPO7, THOC7, CDC40, PRDM10, UPF3A, RBIS, ZNF584, SNRPD1, UBE2V2, CCZ1, SKAP2, TENT4A,
PIGY, PRR13, USP48, MYO10, PTPN12, RPS26, MIR155HG, SLC25A28, AP1AR, SRR, TIMELESS, WIPF2, INTS9, UBAC2-AS1, DNAI4, ZDHHC17, HIPK3, ZNF697, IL4I1, AKAP10, TAF1, ZNF639, MTERF1, EXOSC10, LYRM1,
EED, ZNF213, TRPC4AP, PPIE, RHOT1, EXO1, LMNA, TRMT44, PHB2, RSPH3, LINC00324, PLAG1, NIT1, TMSB4X, VMA21, ZNF689, GLI1, TM7SF3, PSMD10, FBXO36, BLZF1, JRKL, CCT3, INHBA, AGPAT5,
SLC35A4, CCDC82, ADPRS, MRPL49, NPC1, CHAC2, RPLP0, APPBP2, BCLAF1, LRRC58, SPATA24, MEF2A, COQ10B, FCRLA, POLB, PARD3B, UFM1, ORC2, USF3, ZNF22, STXBP3, COPB2, LOC100288846, H2AC20, B9D2,
CITED2, NBEAL1, SAP18, TMCO1, DPY30, EIF1AD, HSPA13, PIBF1, HMGCL, KPTN, MEPCE, TMX2, ST7L, BLOC1S4, TIMM9, SELENOW, ANAPC16, HEMK2, SP2, BOLA3-DT, PPP2R5E, TMT1A, ZNF445, KPNA6, VRK2,
COQ8B, ZSWIM1, CEP78, ATP5F1C, C11orf65, IL1B, MCTS1, STAM, TRIM35, CTTN, MIR636, LINC00115, PPP1CC, BOLA3, LZIC, CSNK2A1, MAK16, WDR83OS, ADPRM, HARS2, HEATR5B, SWI5, B3GALT6, EMC9, QARS,
ITPKC, WDR12, TRAPPC11, LRP12, SMARCE1, EIF3M, YAF2, TMX2-CTNND1, UQCRFS1, GMNN, PGBD4, MAPK7, HNRNPD, ZNF568, HELB, PTK2, SUSD6, PCDHGA2, EIF5, CPSF4, OSTC, LOC339529, XIAP, SLX4, PDZD11,
FIRRM, PTGR2, ZNF579, E2F4, LOC100131496, DPY19L2, SAMM50, ZNF510, NUDT21, ZZEF1, ZNF106, LOC729506, NEK3, BTAF1, CHUK, SMNDC1, ZXDA, HAUS2, SAMD8, HCG25, DNAJC7, PARVA, DSN1, FAU, SNX5,
TIMMDC1, ACCS, SENP6, CDC42BPA, TOMM70, SMCHD1, PCED1A, SNORD60, ENPP2, ZNF408, TWSG1, SUPT3H, SLC35B1, GPATCH4, IRF3, PAWR, RBFA, BTBD9, CYB561A3, DNAAF10, ELAC2, PET100, PACS1, CCNT2, BLTP3B,
LY96, SDHAF2, SLC25A24, SETD4, DPY19L4, ZBED8, COG4, RBM42, ARHGAP12, SLC16A4, FRMD6, SUGT1P1, SLIRP-OT1, KHDRBS1, TMEM8B, UBE2D2, FSBP, SF3B1, DNAJC10, PSMC1, RBM25, COA1, MAT2A, CFL1P1, ALDOA,
CYCS, SEMA5A, FXR1, ACTA2, PGM3, VAMP4, INTS4, CRAT, PNPT1, UTP3, AMN1, LINC02817, EIF3B, PSMC3IP, BRD7, NDUFA11, RMI2, DCP1A, PSMA2, LOC648987, COQ3, KNOP1, C14orf119, PNN, ATAD1,
USP15, ZNF197, NCAPH2, HDAC8, NEDD8-MDP1, UPF3B, UQCC3, BLOC1S5-TXNDC5, TOR1AIP1, IFI27L1, WWC2, CTSO, MLLT3, USP13, UBE2S, PDCD5, TFCP2, MRM3, ACAD10, RNFT1, SP140L, LENG8, NUDT6, CNPPD1, SPAG5-AS1,
TCEA1, TRIM38, SZT2, MARF1, WASH2P, TTC28-AS1, ITGA5, RPL23AP7, NGLY1, RNASEL, ZC3H18, TBCA, MIB1, GSTA4, ZFP37, SMYD4, BMPR1A, SNX3, PRDX5, NUP205, SHC3, CHCHD5, RAPH1, BAG1, DUS4L,
MED8, ELP6, MIR2117, RNF170, MOB4, RARS2, AURKB, TRNT1, CASP6, TECPR2, CCDC59, HMBOX1, CD2BP2, ZC3H11A, UBAP2, TRIM4, SNX18, TARS1, FARSB, SETMAR, MIR3153, HMGN1, ZNF829, CD164, RNF169,
LINC03042, B4GALT7, TRAPPC4, SNORD18A, AGGF1, ZNF614, STT3A, GSK3B, ACAD9, PLOD2, GRWD1, ATP6V1E1, SYVN1, GLB1L, BZW1, DYNC2H1, ZC3H13, MAP2K5, SLIRP, HIGD2A, RPTOR, IFT70A, CCDC83, AQR, TMEM164,
EIF3L, PMAIP1, PITHD1, DZIP3, POP4, LMBRD1, INMT, GGCX, HNRNPH3, PLEKHG4, C6orf52, BSDC1, RCOR3, C9orf40, CDC26, ZNRD2, GPR176, FAM86FP, STXBP4, GPN1, ZKSCAN7, FRYL, RAPGEF2, RBSN, DEMA1,
DPY19L2P2, ZNF263, PSPH, SNORD78, OCIAD1, RAB1B, CHMP2B, ANXA5, SEC14L1, NUP62, IFT56, UBE2C, DYNC1H1, EIF2S3, AIDA, SETDB1, COG8, RAD51, NRP2, GTF2F1, KRIT1, MIR20A, TATDN3, STRN3, CDIN1
